DPF1 (Homo sapiens): relations recorded in MSigDB transcription factor motif sets

DPF1 has its expression controlled by CUX1; EBF2; LEF1; MEIS1; PAX4; SP1; TFAP4.